Organism: Danio rerio
Source: Gene Ontology annotations
Aspect: biological process
Evidence codes: IBA biological aspect of ancestor; IEA electronic annotation; ISS sequence or structural similarity

Genes annotated directly (4):
- top2b (DNA topoisomerase II beta): acts upstream of or within, ISS
- top2a (DNA topoisomerase II alpha): acts upstream of or within, ISS
- ncaph2 (non-SMC condensin II complex, subunit H2): involved in, IEA
- ncapd2 (non-SMC condensin I complex, subunit D2): involved in, IEA

Genes annotated directly: involved in, IBA (7):
- kmt5ab (lysine methyltransferase 5Ab)
- kmt5aa (lysine methyltransferase 5Aa)
- si:ch73-368j24.11 (si:ch73-368j24.11)
- si:dkey-23a13.17 (si:dkey-23a13.17)
- si:ch73-368j24.12 (si:ch73-368j24.12)
- zgc:110216 (zgc:110216)
- h1l1 (H1 linker histone-like 1)

Further genes annotated to more specific terms (6):
- nusap1 (nucleolar and spindle associated protein 1)
- smc2 (structural maintenance of chromosomes 2)
- phf13 (PHD finger protein 13)
- smc4 (structural maintenance of chromosomes 4)
- ncapg (non-SMC condensin I complex, subunit G)
- akap8l (A-kinase anchoring protein 8 like)

GO term: chromosome condensation
The progressive compaction of dispersed interphase chromatin into threadlike chromosomes prior to mitotic or meiotic nuclear division, or during apoptosis, in eukaryotic cells.
Identifier: GO:0030261
Synonyms: eukaryotic chromosome condensation; nuclear chromosome condensation
Parent terms: is a chromosome organization
Child terms with annotated genes: mitotic chromosome condensation (7); meiotic chromosome condensation (2)
